GO term: regulation of mitochondrial DNA metabolic process
Species: Canis lupus familiaris
Database: Gene Ontology annotations
Description: Any process that modulates the frequency, rate or extent of mitochondrial DNA metabolic process.
Identifier: GO:1901858
Synonyms: regulation of mitochondrial DNA metabolism; regulation of mtDNA metabolic process; regulation of mtDNA metabolism
Parent terms: is a regulation of DNA metabolic process
Regulates: regulates mitochondrial DNA metabolic process
Child terms with annotated genes: regulation of mitochondrial DNA replication (4); negative regulation of mitochondrial DNA metabolic process (1); positive regulation of mitochondrial DNA metabolic process (2)
Aspect: biological process
Evidence codes: IEA electronic annotation

Genes annotated directly (1):
- MPV17 (mitochondrial inner membrane protein MPV17): involved in, IEA

Further genes annotated to more specific terms (4):
- METTL4 (methyltransferase 4, N6-adenosine)
- SSBP1 (single stranded DNA binding protein 1)
- ENDOG (endonuclease G)
- LIG3 (DNA ligase 3)
